Gene list: peptidyl-L-cysteine S-palmitoylation (GO:0018230)
Species: Caenorhabditis elegans
Database: WormEnrichr library GO Biological Process 2018
Set type: genes annotated to a Gene Ontology biological process

Genes (14):
- dhhc-1 (Palmitoyltransferase)
- dhhc-10 (Palmitoyltransferase)
- dhhc-11 (Palmitoyltransferase)
- dhhc-12 (Palmitoyltransferase)
- dhhc-2 (Palmitoyltransferase)
- dhhc-3 (Palmitoyltransferase)
- dhhc-4 (DHHC-types zinc finger protein;Palmitoyltransferase;Zinc finger DHHC domain-containing protein 4)
- dhhc-6 (Palmitoyltransferase)
- dhhc-7 (Palmitoyltransferase)
- dhhc-8 (Palmitoyltransferase)
- dhhc-9 (Palmitoyltransferase)
- spe-10 (Palmitoyltransferase spe-10)
- spe-21 (Palmitoyltransferase)
- Y57G11C.33 (Ras modification protein ERF4)
